positive regulation of cytoplasmic translational elongation
Canis lupus familiaris, Gene Ontology annotations

Any process that activates or increases the frequency, rate or extent of cytoplasmic translational elongation.

Identifier: GO:1900249
Synonyms: up regulation of cytoplasmic translational elongation; up-regulation of cytoplasmic translational elongation; upregulation of cytoplasmic translational elongation
Parent terms: is a positive regulation of translational elongation; is a regulation of cytoplasmic translational elongation
Regulates: positively regulates cytoplasmic translational elongation
Aspect: biological process
Evidence codes: IEA electronic annotation

Genes annotated directly (1):
- SMYD5 (SMYD family member 5): involved in, IEA
